Organism: Drosophila melanogaster
Source: Alliance of Genome Resources disease annotations
Evidence codes: IEA electronic annotation

Associated genes (1):
- Alg11 (ALG11, alpha-1,2-mannosyltransferase): implicated via orthology, IEA based on ALG11 (Hsa)

Disease: congenital disorder of glycosylation Ip
A congenital disorder of glycosylation I that is characterized by facial dysmorphism (microcephaly, high forehead, low posterior hairline, strabismus), hypotonia, failure to thrive, intractable seizures, developmental delay, persistent vomiting and gastric bleeding and has material basis in homozygous or compound heterozygous mutation in the ALG11 gene on chromosome 13q14.
Identifier: DOID:0080567
Synonyms: ALG11-congenital disorder of glycosylation; CDG1P; congenital disorder of glycosylation 1p; congenital disorder of glycosylation, type 1P; congenital disorder of glycosylation, type Ip
Parent terms: is a congenital disorder of glycosylation type I; is a autosomal recessive disease
